Ehlers-Danlos syndrome spondylodysplastic type 3
Drosophila melanogaster, Alliance of Genome Resources disease annotations

An Ehlers-Danlos syndrome that has material basis in homozygous mutation in the zinc transporter gene SLC39A13 on chromosome 11p11 and that is characterized by short stature, hyperelastic skin and hypermobile joints, protuberant eyes with bluish sclerae, finely wrinkled palms, and characteristic radiologic features.

Identifier: DOID:0080739
Synonyms: EHLERS-DANLOS SYNDROME, SPONDYLOCHEIRODYSPLASTIC TYPE; SCD-EDS; SCDEDS; SLC39A13-RELATED CONDITION; spondylocheirodysplasia, Ehlers-Danlos syndrome-like
Parent terms: is a Ehlers-Danlos syndrome; is a osteochondrodysplasia
Evidence codes: IEA electronic annotation

Associated genes (1):
- Zip99C (Zinc/iron regulated transporter-related protein 99C): implicated via orthology, IEA based on SLC39A13 (Hsa)
